P04326
Homo sapiens, Harmonizome dataset Virus MINT Protein-Viral Protein Interactions

viral protein derived from Human immunodeficiency virus type 1 (isolate 12) (Virus MINT)

Set type: viral protein
Association: protein-viral protein associations from curated protein interaction studies
Measurement: association by literature curation

Genes (9):
CCNT1, SMARCB1, SMARCC1, CDK9, SMARCA2, SMARCC2, KAT5, EP300, SUB1
